# mmu-miR-9-3p

Organism: Mus musculus
Source: RegNetwork

Targets (169):
Cemip2, Skida1, Mindy2, Esrrg, B3galnt2, Lrrtm1, Mef2a, Zfhx3, Pfkm, Cask, Gabpb2, Dach2, Klhl15, Actl6a, Dr1, Hic2, Dcp1a, Fbxo42, Rbpj, Blcap, Slc25a35, Sucla2, Agfg1, Lcor, Tfap2b,
Ermn, Itsn2, Smarca2, E2f7, Homer2, Xpo7, Acap2, Myo5b, Myh10, Itgb1, Cacnb1, Prps1, Sorcs1, Kcns3, Stk4, Acot7, Enpep, Lrp6, Zmiz1, Fbxo28, Etf1, Lonrf1, Ankfy1, Tnrc6b, Tardbp,
Unkl, Plk3, Zbtb33, Mier3, Bcl11a, Zhx1, Cep41, Bnip3l, Sim1, Plppr1, Pcdha11, Rasa1, Hapln1, Tet1, Gns, Zfp281, Hspa4, Cdk13, Rap2a, Pik3r1, Fbxo33, Mblac2, Otud7b, Pten, Cpa3,
Slc25a51, Ddx3x, Rybp, Fign, Ing5, Tmem64, Ccnd2, Far1, Cdh20, Epc2, Gmfb, Ednrb, Tiam1, Csnk1e, Gen1, Nop58, Kctd9, Tpd52, Rbbp6, Dtna, Tgfbr2, Pan3, Atp11a, Dmd, Ckap5,
Cpeb3, Nxt2, Zfp113, Naa20, Sat1, Etl4, B4galt6, Maco1, Aif1l, Cdkn1c, Zfhx4, Ube2z, Cdh8, Qser1, Elovl6, Zfp292, Mxi1, Npas2, Cbarp, Pbx3, Pard3b, Coa5, Spcs2, Mindy3, Pals1,
Magi1, Tmcc1, Nhsl2, Gabra1, Srsf7, Insm1, Csnk1g3, Negr1, Pcdh19, Trap1, Ube2d3, Zfp664, Magi2, Zfp462, Bod1l, Phf3, Id4, Pik3ca, Smarcc1, Rai2, Arl4a, Onecut2, Fbxl3, Hoxa10, Rbbp5,
Rab14, Npc1, Mier1, C77370, Clasp2, Stc1, Scai, Phip, Eif5a2, Nfxl1, Msantd4, Rap2c, Ino80d, Zcchc2, S1pr1, Tcf7l2, Nfia, Lhx9, Map3k1
